Gene list: Proteins Involved in Friedreich Ataxia
Species: Homo sapiens
Database: Enrichr library Elsevier Pathway Collection
Set type: genes taking part in a curated pathway
Resource: http://www.transgene.ru/disease-pathways/

Genes (19):
INS, FXN, ITPR1, MSH6, ACO2, TNNT2, PARP1, TTPA, MIPEP, DST, ABCB7, PSEN1, USP14, SACS, SLC25A37, NFE2L2, LONP1, APTX, ISCU
